Gene set: RRNA Metabolic Process (GO:0016072)
Species: Homo sapiens
Database: Enrichr library GO Biological Process 2026
Set type: genes annotated to a Gene Ontology biological process
Resource: http://www.geneontology.org/

Genes (105):
ANG BOP1 BRF1 BYSL CAVIN1 DCAF13 DDX10 DDX27 DDX47 DDX49 DDX54 DEDD2 DIS3 DIS3L DKC1 EBNA1BP2 EMG1 ERN2 ESF1 EXOSC10 EXOSC2 EXOSC3 EXOSC4 EXOSC5 EXOSC6
EXOSC7 EXOSC8 EXOSC9 FBL GEMIN4 GTF3A GTF3C1 HEATR1 IMP3 IMP4 LAS1L LYAR MAPT MARS1 METTL5 MRM1 MRM2 MRM3 MRTO4 MTERF4 MTREX MYC MYG1 NIFK NOB1
NOC4L NOL6 NOL8 NOLC1 NOP14 NOP2 NOP53 NOP56 NOP58 NSUN4 NVL PELP1 PES1 PIH1D1 PIH1D2 PIN4 POLR1G POP4 RPL11 RPL14 RPL26 RPL27 RPL35A RPL5 RPL7
RPS15 RPS16 RPS17 RPS19 RPS24 RPS25 RPS27 RPS27L RPS28 RPS6 RPS7 RRP36 RRP7A RRP9 SBDS SIRT7 SLFN12 SLFN13 SLFN14 SPIN1 TRIR UTP15 UTP20 WDR12 WDR18
WDR36 WDR55 WDR74 XRN1 XRN2
